GO0009749 response to glucose stimulus
Homo sapiens, miEAA, miRWalk GO mature

microRNAs (118):
- hsa-let-7a-5p
- hsa-let-7b-5p
- hsa-let-7d-5p
- hsa-let-7e-5p
- hsa-let-7f-5p
- hsa-miR-1-3p
- hsa-miR-101-3p
- hsa-miR-103a-3p
- hsa-miR-106b-3p
- hsa-miR-107
- hsa-miR-10a-5p
- hsa-miR-122-5p
- hsa-miR-1226-3p
- hsa-miR-1228-3p
- hsa-miR-124-3p
- hsa-miR-125a-3p
- hsa-miR-125b-5p
- hsa-miR-128-3p
- hsa-miR-130b-5p
- hsa-miR-132-3p
- hsa-miR-138-5p
- hsa-miR-140-3p
- hsa-miR-140-5p
- hsa-miR-141-3p
- hsa-miR-145-5p
- hsa-miR-147a
- hsa-miR-148b-3p
- hsa-miR-149-5p
- hsa-miR-150-5p
- hsa-miR-155-5p
- hsa-miR-16-5p
- hsa-miR-17-5p
- hsa-miR-181a-5p
- hsa-miR-181b-5p
- hsa-miR-181d-5p
- hsa-miR-182-5p
- hsa-miR-183-5p
- hsa-miR-185-5p
- hsa-miR-186-5p
- hsa-miR-18a-3p
- hsa-miR-18a-5p
- hsa-miR-192-5p
- hsa-miR-193b-3p
- hsa-miR-194-5p
- hsa-miR-196a-5p
- hsa-miR-197-3p
- hsa-miR-199b-5p
- hsa-miR-19a-3p
- hsa-miR-19b-3p
- hsa-miR-200a-3p
- hsa-miR-200b-3p
- hsa-miR-200c-3p
- hsa-miR-205-5p
- hsa-miR-20a-5p
- hsa-miR-20b-5p
- hsa-miR-21-5p
- hsa-miR-215-5p
- hsa-miR-22-3p
- hsa-miR-23b-3p
- hsa-miR-24-3p
- hsa-miR-25-3p
- hsa-miR-26a-5p
- hsa-miR-26b-5p
- hsa-miR-27a-3p
- hsa-miR-27b-3p
- hsa-miR-296-3p
- hsa-miR-29a-3p
- hsa-miR-302b-3p
- hsa-miR-30a-3p
- hsa-miR-30a-5p
- hsa-miR-30b-5p
- hsa-miR-30c-5p
- hsa-miR-320a-3p
- hsa-miR-320b
- hsa-miR-324-5p
- hsa-miR-330-5p
- hsa-miR-335-5p
- hsa-miR-33a-5p
- hsa-miR-34a-5p
- hsa-miR-34b-5p
- hsa-miR-34c-5p
- hsa-miR-372-3p
- hsa-miR-373-3p
- hsa-miR-374a-5p
- hsa-miR-374b-5p
- hsa-miR-375-3p
- hsa-miR-376a-3p
- hsa-miR-376a-5p
- hsa-miR-376b-3p
- hsa-miR-376c-3p
- hsa-miR-378a-3p
- hsa-miR-412-3p
- hsa-miR-423-3p
- hsa-miR-423-5p
- hsa-miR-424-5p
- hsa-miR-425-5p
- hsa-miR-429
- hsa-miR-449a
- hsa-miR-455-3p
- hsa-miR-484
- hsa-miR-505-3p
- hsa-miR-519c-3p
- hsa-miR-615-3p
- hsa-miR-629-5p
- hsa-miR-633
- hsa-miR-652-3p
- hsa-miR-7-5p
- hsa-miR-744-5p
- hsa-miR-760
- hsa-miR-765
- hsa-miR-766-3p
- hsa-miR-877-3p
- hsa-miR-877-5p
- hsa-miR-9-5p
- hsa-miR-92a-3p
- hsa-miR-92b-3p
- hsa-miR-937-3p
- hsa-miR-98-5p
